Organism: Homo sapiens
Source: Enrichr library Jensen COMPARTMENTS
Set type: proteins located in a subcellular compartment
Resource: http://compartments.jensenlab.org/

Genes (32):
MMP3, TRIM21, PRTN3, CD1A, ATP6V0A1, ATP6V0A2, HTR1F, HTR2A, PIM1, HCK, CYCS, TCIRG1, PFKM, SYCN, CXCL13, ATP6V0A4, OPRM1, HTR1A, CD5, AVP, PPIG, ZEB1, ACE, HTR6, CD1C,
PNOC, CYP2B6, HTR1B, CYP3A4, CYP2E1, CYP2D6, HTR2C

Gene list: RAVE complex
